Relations of Homo sapiens SLC66A3 in curated interaction databases, through Pathway Commons

SLC66A3 interacts with ESR2 (BioGRID) [PMID 29509190].